Organism: Aspergillus nidulans FGSC A4
Source: Gene Ontology annotations
Aspect: biological process
Evidence codes: IBA biological aspect of ancestor; IDA direct assay; IEA electronic annotation; IMP mutant phenotype

Genes annotated directly (3):
- ANIA_03927 (inositol phosphosphingolipid phospholipase): involved in, IBA; IEA
- ANIA_02464 (sphingosine N-acyltransferase lagA): involved in, IBA; IEA | acts upstream of or within, IDA PMID:16394102
- ANIA_04332 (protein barA): involved in, IBA; IEA | acts upstream of or within, IDA PMID:16394102; IMP PMID:16394102

Genes annotated directly: involved in, IBA (7):
ANIA_00918 ANIA_10529 lcbA ANIA_10452 lcb2 ANIA_04405 ANIA_02333

Further genes annotated to more specific terms (3):
ANIA_07375, ANIA_05688, ANIA_08806

GO term: ceramide biosynthetic process
The chemical reactions and pathways resulting in the formation of ceramides, any N-acylated sphingoid.
Identifier: GO:0046513
Synonyms: ceramide anabolism; ceramide biosynthesis; ceramide formation; ceramide synthesis
Parent terms: is a ceramide metabolic process; is a sphingolipid biosynthetic process
Child terms with annotated genes: glucosylceramide biosynthetic process (3)
